Organism: Candida tropicalis MYA-3404
Source: Gene Ontology annotations
Aspect: biological process
Evidence codes: IEA electronic annotation

Genes annotated directly (1):
- GCF1 (Gcf1p): acts upstream of or within, IEA

GO term: DNA synthesis involved in mitochondrial DNA replication
Any DNA biosynthetic process that is involved in mitochondrial DNA replication.
Identifier: GO:0110166
Synonyms: DNA biosynthetic process involved in mitochondrial DNA replication
Parent terms: is a mitochondrial DNA metabolic process; is a DNA synthesis involved in DNA replication; part of mitochondrial DNA replication
